ZNF12 (zinc finger protein 12)
Homo sapiens, ChEA3, Enrichr query co-occurrence library

Content: the 300 genes that most often appear with the factor in gene lists submitted for enrichment analysis

Co-occurring genes (297):
NCOA3, EGR1, PDPK1, CTDSP2, LCOR, KLHL24, PRNP, GNPDA1, MBNL1, SLC38A2, ZNF91, BHLHE40, ZNF148, HNRNPU, ZNF292, PXDN, FEM1C, SOX4, TMEM106B, STAG2, CHD9, TRAF3, HOOK2, SMG1, SLC25A36,
ATRX, BBX, IRS2, BCLAF1, ADNP, DDIT4, CREBRF, MCL1, TCF7L2, ARRDC3, HHAT, EPRS1, HOOK1, DDR2, ITM2C, RB1CC1, POLR1B, DDIT3, CELSR1, NRIP1, RBAK, KDM3A, INSL3, LUC7L3, NFAT5,
UGCG, ROCK1, PIGU, APPBP2, ZMYM2, TXNIP, LRIG1, JMJD1C, WSB1, SERPINB8, CCNG2, POLR1G, COLEC11, SNX13, OXR1, BRWD1, PHC3, ATOSA, SLC38A1, PUM2, TNPO1, DMXL1, ZNF217, EFNA2, MLF2,
NIPBL, SON, CREB1, HECA, NREP, ZKSCAN1, TP53INP1, RPS6KB1, NR3C1, TBL1XR1, MKLN1, ZNF146, ZNF644, CDK6, PPP1R12A, SERINC1, ERBIN, VEGFA, FNDC3A, CHD6, PIK3R1, ADD3, RASA1, EFR3A, ZNF268,
ZNF83, ZBTB41, PNISR, ZNF260, UBR3, MAP4K5, BPTF, USP1, DMTF1, DYNLT3, OGT, NR1D2, PJA2, SP3, TRIM24, FOXO3, SIRT1, DPYSL2, MRPS7, U2SURP, RHOB, EIF4A2, BMPR2, CREBZF, USP47,
RORA, ARID2, PRKCSH, ZBTB38, SUZ12, NUFIP2, MBNL2, TTC3, MRTFA, PIK3CA, TAOK1, MYC, ALCAM, HLTF, RSF1, AURKB, TAX1BP1, ATM, OSBPL8, CHD1, FYN, CEP350, KLHL9, SMAD5, TRPS1,
SCAF11, FNDC3B, THUMPD1, AKAP11, CDC50A, XRN1, BNIP3L, KMT5B, RO60, AHCTF1, ZBTB10, KMT2E, VPS13C, KTN1, SACS, ATP11B, DDX21, CLK4, KLF6, SETX, KLF3, VEZF1, ROCK2, ARID4A, IL6ST,
ANKRD12, DNAJB14, RFX7, EEA1, HIF1A, ZFP36L1, NDRG1, ZNF24, FANCA, PCMTD1, MCM2, JUN, HSPH1, ZNF638, SORL1, RSL24D1, NAMPT, ZBTB11, DUSP12, ZNF226, ZFC3H1, ID2, HBP1, MIB1, ZNF84,
MTF2, GNA13, MELTF, N4BP2L2, GOLGA4, RAB8B, SOS2, FHIP2A, YTHDF3, RBPJ, PDS5B, ASNS, PHIP, B3GNT2, RICTOR, UBXN7, MAP4K3, MATR3, FRYL, SLC2A3, PCF11, MTDH, SATB1, MXI1, RAB11FIP2,
ARID5B, ATAD2, DDX17, ZNF654, ZNF267, TTC14, DHX36, PPP1CB, G3BP2, CADPS2, HSP90AA1, ARID4B, MORC3, FBXO11, SUCO, SF3B1, CASD1, KDM7A, CCND1, HSPA13, ITGAV, RNF6, CITED2, MDM2, MED13,
MAP3K1, SRCAP, BCL6, ZNF281, NEK7, PRRC2C, SNX16, PTPN12, KAT6A, CDK19, SPNS1, KIF5B, ZBTB44, DHX15, ITPRID2, TGFBR1, AKAP9, TOMM20, DYRK2, ZNF451, TMEM245, ZNF800, BAZ2B, DNAJB4, PIK3C2A,
RPS6KA3, RANBP2, TFRC, ZFP36L2, ZNF655, EDEM3, CCNT2, THBS1, RSBN1, PTBP3, IGF1R, PLOD2, TOB1, PAPOLA, PRP4K, LNPEP, NEURL1, FOXN2, NMD3, FZD9, PKN1, SCAMP1
